# mitoxantrone

Organism: Homo sapiens
Source: DSigDB
Evidence: ChEMBL activity

Targets (17):
- APEX1 (apurinic/apyrimidinic endodeoxyribonuclease 1): Potency 7943.3 nM
- ATAD5 (ATPase family AAA domain containing 5): Potency 4609.0 nM
- BLM (BLM RecQ like helicase): Potency 14125.4 nM
- CBX1 (chromobox 1): Potency 5623.4 nM
- CYP3A4 (cytochrome P450 family 3 subfamily A member 4): Potency 25118.9 nM
- EHMT2 (euchromatic histone lysine methyltransferase 2): Potency 3981.1 nM; Potency 8436.8 nM
- FEN1 (flap structure-specific endonuclease 1): Potency 2993.5 nM
- HTT (huntingtin): Potency 10000.0 nM
- KDM4A (lysine demethylase 4A): Potency 6309.6 nM
- MAPK1 (mitogen-activated protein kinase 1): Potency 3981.1 nM
- MBNL1 (muscleblind like splicing regulator 1): Potency 878.4 nM
- MPHOSPH8 (M-phase phosphoprotein 8): Potency 6701.6 nM
- NFKB1 (nuclear factor kappa B subunit 1): Potency 1995.3 nM
- PIM1 (Pim-1 proto-oncogene, serine/threonine kinase)
- RECQL (RecQ like helicase): Potency 12589.3 nM; Potency 28183.8 nM
- THPO (thrombopoietin): Potency 25.1 nM
- TP53 (tumor protein p53): Potency 15848.9 nM
